PMC4496176-oncotarget-06-8687-s003.xls-prostate Up-Regulated-00970 Aminoacyl-tRNA Biosynthesis 23
Homo sapiens, Enrichr library Rummagene signatures

Study: PMC4496176
Set type: gene sets mined from supplementary tables of open-access papers
Resource: https://rummagene.com/

Labelled up (13):
- SF1 (splicing factor 1)
- CDC5L (cell division cycle 5 like)
- GFI1B (growth factor independent 1B transcriptional repressor)
- PEBP1 (phosphatidylethanolamine binding protein 1)
- TCF3 (transcription factor 3)
- PATZ1 (POZ/BTB and AT hook containing zinc finger 1)
- CEBPA (CCAAT enhancer binding protein alpha)
- HMX1 (H6 family homeobox 1)
- FOXD3 (forkhead box D3)
- TAL1 (TAL bHLH transcription factor 1, erythroid differentiation factor)
- FOXP3 (forkhead box P3)
- PAX6 (paired box 6)
- AIRE (autoimmune regulator)
